Compound: nortriptyline
Species: Homo sapiens
Database: DSigDB
Evidence: approved drug, ChEMBL activity

Targets (4):
- CYP2D6 (cytochrome P450 family 2 subfamily D member 6 (gene/pseudogene)): AC50 6309.57 nM; Potency 15848.9 nM; Potency 3162.3 nM; Potency 6309.6 nM
- TP53 (tumor protein p53): Potency 19952.6 nM
- ATXN2 (ataxin 2): Potency 15848.9 nM; Potency 17782.8 nM
- DRD1 (dopamine receptor D1): Potency 19952.6 nM
